# ZNF341 (zinc finger protein 341)

Organism: Homo sapiens
Source: ChEA3, ARCHS4 co-expression library
Content: the 300 genes whose expression follows the factor's most closely across public RNA-seq samples

Co-expressed genes (300):
ECEL1P2, TLCD2, ALDH18A1, RBM22P5, NLRP12, TBC1D22A, C5AR2, TSLIG3C, TCF23, LILRA2, ZNF665, CA5A, SLC12A9, IL12RB1, CLN3, BCAS4, KIR3DX1, PCDHGA6, RASGRP4, AP4S1, SLC66A1LP, ZNF99, POLR3GL, OLA1P3, TECRP1,
MEFV, ZNF713, SLC25A45, GALR1, CCDC122, NPFFR1, DAND5, MORN3, NIBAN3, ZNF556, ZBTB8B, PPP5D1P, OR7D2, STKLD1, SCIMP, MOGAT3, OPA3, CYB5R5, HCAR1, BCL2L15, SLC24A4, MOB3A, NUGGC, FAM221A, SH2D3A,
ADGRD2, LILRA5, KLC3, KIF6, F2RL3, ATP1A4, CATIP, FGGY, RILPL2, DMC1, TRIM73, ZNF774, ANKLE1, SLC26A8, LILRA6, PSD4, IZUMO2, ALPK1, ZNF674, VENTX, TMEM105, PCDHGA8, GPSM3, PROSER3, CCDC88B,
SPATA6L, FFAR2, ZNF793, MYO1F, FPR1, FCAR, NMNAT1, ZNF169, CCNB3P1, CEACAM22P, ACBD7, SIGLEC10, HCLS1, MCF2L2, TMEM266, WTIP, TBXA2R, PKD1L2, LRRC57, RDH13, NFAM1, ZDHHC24, ZC3H12D, SLC14A2, RHBG,
TCAF2, HLA-E, ADGRE2, ZNF716, DAPK2, SHKBP1, FOXL2NB, WAS, TFAP4, FCHO1, CATSPERG, TOMM20, PSTPIP1, HINFP, ACAP1, ZNF969P, CANX, SLC27A1, FLT3LG, PRR19, CNR2, TAF8, TM9SF3, P2RX4, CCDC158,
CCDC200, RDH16, CATSPERB, CATSPER2, GTF2IRD2, E2F3P2, HYKK, SYNE3, EFCAB12, CYTH4, FMNL1, IPO7, MANSC1, CHFR, TMEM154, CEACAM19, ZNF101, SP110, POLN, GABPB2, AARD, RPS6KA5, HELB, LRRC25, CABP4,
CYP20A1, ZNF707, TFEB, PLEKHD1, AP1S3, TMEM213, ATP8B3, C5AR1, SLC36A2, TSPAN10, PDE11A, GLB1L3, CFAP69, MRPS17P1, PRAM1, CFP, ACOT11, ZNF664, LILRB3, PDZD7, CWF19L1, LETM2, PSPN, VAV1, CCL16,
CLTC, LSP1, PDE4C, PRKD2, GVQW1, FER1L5, CA6, ANKS4B, CARD14, STRC, OLA1P2, SLFN12L, CEACAM3, ZNF500, SPRYD4, HAMP, STOML1, ZNF506, IQANK1, PLA2G4C, TPTE2P2, ICAM3, B2M, SIRPB2, SIDT1,
FAM157A, ZIK1P1, TOGARAM2, STMND1, ZNF382, IFITM2, ARRB2, ADAM8, ACOXL, SEPTIN14, SPIRE2, BNIP3P28, PCDHB1, GLIPR1L2, FAM153CP, CCDC125, SVOP, APOC1P1, SLC27A5, IZUMO1, TMEM212, RAD23B, ZNF383, SCLY, CSF2RA,
CNKSR3, PTGES3L, POU5F2, ELOCP33, TCEANC2, MPV17L, LRRD1, SLC35E3, MX2, SEPTIN2, P2RX5-TAX1BP3, ZNF490, FGD3, CFAP74, ZBTB8A, CA5B, AMD1P4, KCNE1, ICOSLG, USHBP1, STK10, SIGLEC14, HDLBP, CCDC38, PCBD2,
NCMAP, ATG16L2, RSPH10B2, BCL2L14, CYP27C1, METTL21A, TERB1, LRRC74B, PTAFR, AP1M1, GRAMD4P3, ZNF557, FAM168B, PSMB10, NOS2P3, APOBEC3A, INO80C, CYP4F8, RHBDF2, LRRC37A5P, ZYG11A, SH2D6, MTFMT, HTN1, PLIN5,
MMP25, GPR82, ZNF554, LRRC36, LBHD1, MCOLN1, RSPH10B, PXMP4, NCF1C, DLEU1, ACTG1P9, SIGLEC11, CGAS, CYP4F3, FAAP24, YWHAG, ADGRE5, EGLN3P1, ZNF843, APBB1IP, SPACA6, KCNV1, CNBD2, CXCR1, SPI1
